Organism: Homo sapiens
Source: Gene Ontology annotations
Aspect: biological process
Evidence codes: IDA direct assay

Genes annotated directly (1):
- ELANE (elastase, neutrophil expressed): involved in, IDA in interaction with taxon 287 PMID:20421939; IDA in interaction with taxon 562 PMID:20421939

GO term: biosynthetic process of antibacterial peptides active against Gram-negative bacteria
The chemical reactions and pathways resulting in the formation of an antibacterial peptide with activity against Gram-negative bacteria.
Identifier: GO:0002812
Parent terms: is a antibacterial peptide biosynthetic process; part of defense response to Gram-negative bacterium
